regulation of monoatomic ion transmembrane transport
Dictyostelium discoideum, Gene Ontology annotations

Any process that modulates the frequency, rate or extent of the directed movement of ions from one side of a membrane to the other.

Identifier: GO:0034765
Synonyms: regulation of ion membrane transport; regulation of transmembrane ion transport
Parent terms: is a regulation of transmembrane transport; is a regulation of monoatomic ion transport
Regulates: regulates monoatomic ion transmembrane transport
Child terms with annotated genes: positive regulation of monoatomic ion transmembrane transport (1); regulation of monoatomic cation transmembrane transport (2)
Aspect: biological process
Evidence codes: IDA direct assay

Genes annotated directly (1):
- porA (hypothetical protein): involved in, IDA PMID:1328220

Further genes annotated to more specific terms (2):
DDB_G0275869 regA
